# cancer angiogenesis

Organism: Homo sapiens
Source: Enrichr library DisGeNET
Set type: genes associated with a disease
Resource: https://www.disgenet.org

Genes (12):
- VASH1 (vasohibin 1)
- CCL2 (C-C motif chemokine ligand 2)
- FLT4 (fms related receptor tyrosine kinase 4)
- HIF1A (hypoxia inducible factor 1 subunit alpha)
- MSN (moesin)
- MIR155 (microRNA 155)
- VEGFA (vascular endothelial growth factor A)
- MIR137 (microRNA 137)
- AR (androgen receptor)
- RAC1 (Rac family small GTPase 1)
- TACR1 (tachykinin receptor 1)
- SETD2 (SET domain containing 2, histone lysine methyltransferase)
